# mmu-miR-1945

Organism: Mus musculus
Source: Enrichr library TargetScan microRNA 2017
Set type: predicted targets of a microRNA
Resource: http://www.targetscan.org/

Genes (189):
Hacd1, Stard8, Yeats2, Emc8, Adra1b, Flrt2, Svip, Il11, Trim7, Cds2, Tmem8b, Celsr2, Tfap2b, Gdnf, Apbb2, Cbl, Srp72, Hoxb7, Gata3, Cachd1, Actr1a, Pax6, Gen1, Vangl1, Nell2,
Anks1, Sec14l1, Spry2, Frmd7, Rai1, Tbx18, Adat2, Slc49a4, Sv2b, Ube2a, Mid1ip1, Pgam1, Mgp, L2hgdh, Tnni1, Dmrt3, Col26a1, Ppp2r5d, Vax1, Hlcs, Tlx2, Sstr1, Tmem164, Irx4, Col4a6,
Sptbn4, Dffa, Map3k21, Il12a, Negr1, Fam81a, Iqgap1, Ubald1, Agap3, Zmiz2, Oaf, Sema7a, Nup210, Npr3, Tssk6, Syt9, Ect2, Sema4d, Rerg, Rdh11, Mcf2l, Mlec, Ankrd34c, Alppl2, Arsa,
Mapre2, Erlin2, Xrn1, Rgs16, C4ORF17, Tmem144, Rbbp5, Mafb, Thrsp, Tacr1, Zfp609, Habp2, Casp7, Lrrc55, Rps6kl1, Neurod2, Lrpap1, E2f7, Tmem231, Natd1, Slc2a5, Csmd3, Gsk3b, Setd1a, Sgms1,
Fam13c, Adgrf2, Lrrc15, Mapre1, Urm1, Ahrr, Slc14a1, Cc2d1b, Eif2ak3, Efnb2, Plxdc1, Slc38a1, C17ORF80, Atp8b1, Nmnat2, Dcc, Dlg3, Galnt15, Naca, Ccnyl1, Rnf182, Epn3, Pygo2, Hoxb6, Zfp346,
Nicn1, Zfp652, Vtcn1, Stk24, ALPP, Stimate, Gpr155, Rit1, Lpp, Lztfl1, Kif5c, Ankib1, Cacna1e, Lrrc10, Cpeb3, Ywhaq, Litaf, Phf24, Cxxc5, Alpi, Cltb, Frs2, Zfp697, Ttc38, Opn4,
Cadm1, Thbs2, Armc7, Mical3, Ascl4, Adamtsl3, C10ORF55, Sash1, Smg1, Nap1l1, Hs2st1, Yif1b, Mxra8, Msh3, Mycl, Alox5ap, Cenpe, Tead1, Prxl2b, Vamp4, Npas4, Hunk, Obi1, Ctxn3, Dnajb11,
Ccdc82, Hipk2, Muc21, Padi2, Sprtn, Abtb3, POC1B-GALNT4, Shroom4, Klhl5, Plekha6, Cd226, Arid1b, Galnt4, Rprml
